# Decreased circulating apolipoprotein A-I concentration

Organism: Homo sapiens
Source: Human Phenotype Ontology gene annotations

The concentration of apolipoprotein A-I in the blood circulation is below the lower limit of normal.

Genes with this phenotype in their diseases (2):
- APOA1 (apolipoprotein A1): primary hypoalphalipoproteinemia 2 (OMIM:619836); (OMIM:620657, 1/1)
- ABCA1 (ATP binding cassette subfamily A member 1): Tangier disease (OMIM:205400)

Genes in whose patients this phenotype was looked for and not seen (1):
- APOA2 (apolipoprotein A2): (OMIM:621417, 0/2)

Identifier: HP:0031799
Synonyms: Decreased apo-AI level; Decreased apoA-I level; Decreased apolipoprotein A-I concentration; Decreased apolipoprotein A-I level; Decreased apolipoprotein A-I level in blood; Decreased apolipoprotein AI level
Parent terms: is a Decreased circulating apolipoprotein concentration
